# SYNE3

Organism: Homo sapiens
Source: miEAA, miRTarBase mature

microRNAs (3):
- hsa-miR-132-3p
- hsa-miR-328-3p
- hsa-miR-335-5p
